# Leukemia_Yang09_52genes

Organism: Homo sapiens
Source: GeneSigDB
Tissue: Leukemia
Study organism: Human
Platform: affy_U133Plus2
Source paper: PMID 19922785, Table21

Table 2. Selective genes demonstrating up or down-regulated greater than 4.0-fold in APS-treated K562 cells.

Genes (34):
ABCC9, CAMKK2, CDKAL1, COL10A1, CST7, DEDD, DLG2, EPHB4, EXOSC6, GAB1, HAO2, HEATR1, IDNK, JAM3, LARP6, MAP3K13, MASP1, MPP7, NAV1, NFATC4, NOL4L, PPFIBP1, PRKAR2A, RASL11A, RNF168,
SEC14L2, SMYD3, TBCD, TCEA3, UBE3C, USPL1, XPNPEP1, ZNF331, ZNF770
